GO term: endoplasmic reticulum mannose trimming
Species: Nakaseomyces glabratus CBS 138
Database: Gene Ontology annotations
Description: Any protein alpha-1,2-demannosylation that takes place in the endoplasmic reticulum quality control compartment (ERQC).
Identifier: GO:1904380
Synonyms: ER mannose trimming; ER protein alpha-1,2-demannosylation; protein alpha-1,2-demannosylation in endoplasmic reticulum; protein alpha-1,2-demannosylation in endoplasmic reticulum quality control compartment; protein alpha-1,2-demannosylation in ER; protein alpha-1,2-demannosylation in ER quality control compartment
Parent terms: is a protein alpha-1,2-demannosylation
Aspect: biological process
Evidence codes: IEA electronic annotation

Genes annotated directly (2):
- ROT2 (glucan 1,3-alpha-glucosidase ROT2): acts upstream of or within, IEA
- CAGL0E04796g: acts upstream of or within, IEA
